Organism: Homo sapiens
Source: Harmonizome dataset HPO Gene-Disease Associations
Set type: phenotype
Association: gene-phenotype associations by mapping disease genes to disease phenotypes
Measurement: association by data aggregation

Genes (29):
ADA IL2RA NCF1 RFX5 RFXANK CYBA GATA2 IL2RG DCLRE1C RFXAP ZAP70 AIRE SLC39A4 RAG2 TRAF3IP2 NCF2 CARD9 CIITA STAT1 TYK2 IL17F STK4 CLEC7A STAT3 CYBB
EPG5 IL17RA RAG1 DOCK8

Gene list: recurrent fungal infections
Increased susceptibility to fungal infections, as manifested by recurrent episodes of fungal infection. (Human Phenotype Ontology, HP_0002841)
Link: http://compbio.charite.de/hpoweb/showterm?id=HP:0002841
